SLC29A4 (Homo sapiens): relations recorded in MSigDB transcription factor motif sets

SLC29A4 has its expression controlled by MYOD1; NHLH1; REPIN1.